GO term: peptidyl-tRNA hydrolase activity
Species: Candida parapsilosis CDC317
Database: Gene Ontology annotations
Description: Catalysis of the reaction: an N-acyl-L-alpha-aminoacyl-tRNA + H2O = an N-acyl-L-amino acid + a tRNA + H+.
Identifier: GO:0004045
Synonyms: aminoacyl-tRNA hydrolase reaction
Parent terms: is a carboxylic ester hydrolase activity; is a catalytic activity, acting on a tRNA
Aspect: molecular function
Evidence codes: IEA electronic annotation

Genes annotated directly (1):
- CPAR2_210220 (uncharacterized protein): enables, IEA
